Organism: Homo sapiens
Source: GenCC gene-disease validity submissions

Genes (1):
- IL6ST (interleukin 6 cytokine family signal transducer): supportive (autosomal recessive, Orphanet) PMID:34044328

Disease: autosomal recessive combined immunodeficiency due to partial IL6ST deficiency
Identifier: MONDO:0958116
